# cerebral malaria

Organism: Mus musculus
Source: Alliance of Genome Resources disease annotations
Evidence codes: IEA electronic annotation

A malaria that involves neurologic damage resulting from blockage of the blood vessels, caused due to the infection of the red blood cells by Plasmodium species.

Associated genes (2):
- Nrg1 (neuregulin 1): implicated via orthology, IEA based on NRG1 (Hsa)
- Ace2 (angiotensin converting enzyme 2): implicated via orthology, IEA based on ACE2 (Hsa)

Identifier: DOID:14069
Synonyms: malarial encephalitis; Malaria Meningitis
Parent terms: is a malaria; is a Central Nervous System Protozoal Infections
